Disease: bent bone dysplasia syndrome 1
Species: Homo sapiens
Database: Rat Genome Database disease ontology annotations
Description: A bone remodeling disease characterized by poor mineralization of the calvarium, craniosynostosis, dysmorphic facial features, prenatal teeth, hypoplastic pubis and clavicles, osteopenia, and bent long bones that has material basis in heterozygous mutation in the FGFR2 gene on chromosome 10q26.
Identifier: DOID:0060992
Synonyms: BBDS1; FGFR2-related bent bone dysplasia; perinatal lethal bent bone dysplasia
Parent terms: is a autosomal dominant disease; is a Bent Bone Dysplasia Syndrome
Evidence codes: IAGP association of genotype and phenotype

Genes annotated directly (2):
- FGFR2 (fibroblast growth factor receptor 2): IAGP from ClinVar; IAGP from OMIM; IAGP from ClinVar PMID:10067911; 8 more
- LAMA5 (laminin subunit alpha 5): IAGP from ClinVar PMID:25741868
